Disease: Rhabdoid Tumor
Species: Homo sapiens
Database: DisGeNET, all sources
UMLS: C0206743
Class: Neoplastic Process

Score 0.3 or more (2):
SMARCB1, PGBD5

Score 0.1 to 0.3 (1):
SMARCA1

Score below 0.1, mostly text-mined (100):
SMARCA4, CDKN2A, EZH2, CCND1, EGFR, BRD9, MDM2, TP53, VIM, BCR, CDK4, CDKN1A, MDM4, MYC, PIK3CA, PIK3CB, PIK3CD, PIK3CG, STIM1, PROM1, CLDN6, RAB36, PLK4, CIC, BRD4,
BCOR, DNER, ACTB, AKT1, ALK, BIN1, ANGPT1, BIRC2, BIRC3, XIAP, CD6, CDK9, CDKN1C, CDKN2B, CNN1, CLDN4, CRX, CRYBB2, CTNNB1, E2F1, EGF, EWSR1, GPC3, HPR, IGF1,
IGF2, KCNMA1, KCNQ1, KRT8, MCAM, MKI67, MYF5, NFATC2, NPM1, NSF, SERPINE1, PLK1, PMAIP1, PTGS2, PTK7, PTPN11, RHD, RPL5, RPL10, SMARCA2, SPP1, SYP, TAGLN, TGFA, TLE1,
VCL, WT2, BANF1, AIFM1, CROCC, MELK, RASSF1, CRTC1, SMUG1, CNTNAP2, RSPH14, DCDC2, FXYD5, SLC12A9, MIB1, LIN28A, PHF5A, DMBX1, NUTM1, MIR193A, MIR200C, MIR206, KRT8P3, HOTAIR, DUX4
